ligand-gated monoatomic ion channel activity involved in regulation of presynaptic membrane potential
Canis lupus familiaris, Gene Ontology annotations

Any ligand-gated ion channel activity, occurring in the presynaptic membrane, that is involved in regulation of presynaptic membrane potential.

Identifier: GO:0099507
Synonyms: ligand gated ion channel activity involved in regulation of presynaptic membrane potential; ligand-dependent ion channel activity involved in regulation of pre-synaptic membrane potential; ligand-dependent ion channel activity involved in regulation of presynaptic membrane potential; ligand-gated ion channel activity involved in regulation of pre-synaptic membrane potential
Parent terms: is a ligand-gated monoatomic ion channel activity
Aspect: molecular function
Evidence codes: IEA electronic annotation

Genes annotated directly: enables, IEA (10):
GABRA2, GABRA5, GLRA1, GRIA1, GRIA3, GRIK2, GRIK3, GRIK5, GRIN3B, HTR3A
